dimethylallyl diphosphate biosynthetic process
Danio rerio, Gene Ontology annotations

The chemical reactions and pathways resulting in the formation of dimethylallyl diphosphate.

Identifier: GO:0050992
Synonyms: dimethylallyl diphosphate anabolism; dimethylallyl diphosphate biosynthesis; dimethylallyl diphosphate formation; dimethylallyl diphosphate synthesis; dimethylallyl pyrophosphate biosynthesis; dimethylallyl pyrophosphate biosynthetic process
Parent terms: is a phospholipid biosynthetic process; is a dimethylallyl diphosphate metabolic process
Aspect: biological process
Evidence codes: IEA electronic annotation

Genes annotated directly (1):
- idi1 (isopentenyl-diphosphate delta isomerase 1): involved in, IEA
